Organism: Homo sapiens
Source: Harmonizome dataset Reactome Pathways 2024
Set type: pathway
Association: protein-pathway associations from curated pathways
Measurement: association by literature curation

Genes (62):
ATF2, ATM, ATR, BRCA1, CCNH, CCNK, CCNT1, CCNT2, CDK12, CDK13, CDK7, CDK9, CHEK1, CTDP1, DDB2, ELL, ELOA, ELOA2, ELOB, ELOC, ERCC2, ERCC3, FANCC, FANCD2, FANCI,
FOS, GTF2F1, GTF2F2, GTF2H1, GTF2H2, GTF2H3, GTF2H4, GTF2H5, JUN, MDC1, MLH1, MNAT1, MSH2, NELFA, NELFB, NELFCD, NELFE, PMS2, POLR2A, POLR2B, POLR2C, POLR2D, POLR2E, POLR2F, POLR2G,
POLR2H, POLR2I, POLR2J, POLR2K, POLR2L, RAD51D, SSRP1, SUPT16H, SUPT4H1, SUPT5H, TCEA1, TP53

Gene set: TP53 Regulates Transcription of DNA Repair Genes
Link: https://reactome.org/PathwayBrowser/#/R-HSA-6796648
